biofilm formation: absent
Candida albicans SC5314, Candida Genome Database phenotype annotations

The ability to form a layer on solid surfaces with or without other microorganisms.

Genes whose perturbation gives this phenotype (9):
- CAALFM_C302190CA (uncharacterized protein): null, homozygous diploid, classical genetics PMID:28570675
- NUO1 (Nuo1p): null, homozygous diploid, classical genetics PMID:28570675
- ACE2 (DNA-binding transcription factor): null, homozygous diploid, classical genetics PMID:15255906
- NUO2 (Nuo2p): null, homozygous diploid, classical genetics PMID:28570675
- IPT1 (inositolphosphotransferase): null, homozygous diploid, classical genetics PMID:21903752
- EFG1 (KilA-N domain-containing central transcriptional regulator EFG1): reduction of function, heterozygous diploid, classical genetics PMID:38091321; null, homozygous diploid, classical genetics PMID:38091321
- RTA3 (Rta3p): null, homozygous diploid, classical genetics PMID:28745020
- MCI4 (Mci4p): null, homozygous diploid, classical genetics PMID:28570675
- SAC1 (phosphatidylinositol-3-phosphatase): null, homozygous diploid, classical genetics PMID:25575432
